Pathway: 2-oxobutanoate degradation
Species: Homo sapiens
Database: Biocyc, Enrichment Map gene sets
Identifier: PWY-5130

Genes (8):
BCKDHA BCKDHB DBT DLD MCEE MMUT PCCA PCCB
